Compound: EMBELIN
Species: Homo sapiens
Database: Probes & Drugs

Targets (23):
- HSD17B10 (hydroxysteroid 17-beta dehydrogenase 10): biochemical pActivity 4.95
- KMT2A (lysine methyltransferase 2A): biochemical pActivity 4.68
- KAT2B (lysine acetyltransferase 2B): biochemical pActivity 5.14
- CYP2C19 (cytochrome P450 family 2 subfamily C member 19): biochemical pActivity 4.4
- CYP2D6 (cytochrome P450 family 2 subfamily D member 6 (gene/pseudogene)): biochemical pActivity 5.7
- MEN1 (menin 1): biochemical pActivity 4.68
- SKA: biochemical pActivity 5.78
- ALOX5 (arachidonate 5-lipoxygenase): biochemical pActivity 7.22; cellular pActivity 5.8
- KDM4E (lysine demethylase 4E): biochemical pActivity 5.03
- XIAP (X-linked inhibitor of apoptosis): biochemical pActivity 5.39
- ALOX15 (arachidonate 15-lipoxygenase): biochemical pActivity 5.3
- GPR84 (G protein-coupled receptor 84): agonist; biochemical pActivity 4.91; cellular pActivity 6.39
- ALDH1A1 (aldehyde dehydrogenase 1 family member A1): biochemical pActivity 4.62
- TP53 (tumor protein p53): biochemical pActivity 4.9
- CYP2C9 (cytochrome P450 family 2 subfamily C member 9): biochemical pActivity 4.6
- FBXO3 (F-box protein 3): biochemical pActivity 4.6
- LEF: biochemical pActivity 5.25
- MPEG1 (macrophage expressed 1): biochemical pActivity 6.68; cellular pActivity 6.68
- PTGES (prostaglandin E synthase): biochemical pActivity 6.7
- MAPT (microtubule associated protein tau): biochemical pActivity 4.65
- HPGD (15-hydroxyprostaglandin dehydrogenase): biochemical pActivity 4.72
- MAPK1 (mitogen-activated protein kinase 1): biochemical pActivity 6.9
- ALOX12 (arachidonate 12-lipoxygenase, 12S type): biochemical pActivity 5.05
